Relations of Homo sapiens LYPD1 in curated interaction databases, through Pathway Commons

LYPD1 interacts with ADAM21 (BioGRID) [PMID 33961781]; ADAM9 (BioGRID) [PMID 33961781]; ADAMTS7 (BioGRID) [PMID 33961781]; ADGRF1 (BioGRID) [PMID 33961781]; ADGRG1 (BioGRID) [PMID 33961781]; ANTXR1 (BioGRID) [PMID 33961781]; ARMC8 (BioGRID) [PMID 33961781]; ASAH1 (IntAct/BioGRID) [PMID 28514442]; ATRN (BioGRID) [PMID 33961781]; CELSR1 (BioGRID) [PMID 33961781]; CHRNA5 (BioGRID) [PMID 33961781]; CLPTM1 (BioGRID) [PMID 33961781]; COL6A1 (IntAct/BioGRID) [PMID 28514442, 33961781]; COL6A2 (IntAct/BioGRID) [PMID 28514442, 33961781]; ECE1 (BioGRID) [PMID 33961781]; EOGT (IntAct/BioGRID) [PMID 28514442, 33961781]; EPHB4 (BioGRID) [PMID 33961781]; FGFR4 (BioGRID) [PMID 33961781]; FRAS1 (BioGRID) [PMID 33961781]; GBF1 (BioGRID) [PMID 33961781]; HLA-C (BioGRID) [PMID 33961781]; HSPA5 (IntAct/BioGRID) [PMID 28514442, 33961781]; HYAL2 (BioGRID) [PMID 33961781]; IL17RA (BioGRID) [PMID 33961781]; ITGB5 (BioGRID) [PMID 33961781].
LYPD1 interacts with JAG2 (BioGRID) [PMID 33961781]; LAMB1 (BioGRID) [PMID 33961781]; LOXL2 (BioGRID) [PMID 33961781]; LRP11 (IntAct/BioGRID) [PMID 28514442, 33961781]; LRP5 (BioGRID) [PMID 33961781]; LRP6 (BioGRID) [PMID 33961781]; MAEA (BioGRID) [PMID 33961781]; MEGF8 (BioGRID) [PMID 33961781]; MYO19 (BioGRID) [PMID 33961781]; NOTCH2 (BioGRID) [PMID 33961781]; NPTX1 (IntAct/BioGRID) [PMID 28514442, 33961781]; OAF (BioGRID) [PMID 33961781]; PCSK5 (IntAct/BioGRID) [PMID 28514442, 33961781]; PGM3 (BioGRID) [PMID 33961781]; PLSCR2 (IntAct/BioGRID) [PMID 32296183]; PTPRK (IntAct/BioGRID) [PMID 28514442, 33961781]; RAB6B (IntAct/BioGRID) [PMID 28514442, 33961781]; RUSF1 (BioGRID) [PMID 33961781]; SPINK7 (IntAct/BioGRID) [PMID 28514442, 33961781]; SPSB3 (IntAct/BioGRID) [PMID 28514442, 33961781]; TMBIM6 (BioGRID) [PMID 33961781]; TUBA1A (IntAct/BioGRID) [PMID 28514442, 33961781]; TUBA1C (BioGRID) [PMID 33961781]; TUBA4A (IntAct/BioGRID) [PMID 28514442, 33961781]; TUBB3 (BioGRID) [PMID 33961781].
LYPD1 interacts with TUBB8 (IntAct/BioGRID) [PMID 28514442, 33961781]; VWDE (IntAct/BioGRID) [PMID 28514442, 33961781]; WNT5A (IntAct/BioGRID) [PMID 28514442, 33961781]; ZNF146 (IntAct/BioGRID) [PMID 28514442, 33961781]; ZNG1A (IntAct/BioGRID) [PMID 28514442, 33961781]; ZNG1C (BioGRID) [PMID 33961781].